Organism: Homo sapiens
Source: Harmonizome dataset GO Biological Process Annotations
Set type: biological process
Association: gene-biological process associations from curated gene annotations
Measurement: association by literature curation

Genes (3):
TAP2, B2M, ABCB5

Set: antigen processing and presentation of exogenous protein antigen via mhc class ib, tap-dependent
The process in which an antigen-presenting cell expresses a peptide antigen of exogenous origin on its cell surface in association with an MHC class Ib protein complex following intracellular transport via a TAP (transporter associated with antigen processing) pathway. The peptide is typically a fragment of a larger exogenous protein which has been degraded within the cell and is dependent on TAP transport from the cytosol to ER for association with the MHC class Ib molecule. Class Ib here refers to non-classical class I molecules, such as those of the HLA-E gene family. (Gene Ontology, GO_0002481)
Link: http://amigo.geneontology.org/amigo/term/GO:0002481
